Set: mir150
Species: Homo sapiens
Database: Harmonizome dataset GeneRIF Biological Term Annotations
Set type: biological term
Association: gene-biological term associations from literature-supported statements describing functions of genes
Measurement: association by literature curation

Genes (37):
BAK1, CCNT1, CTNNB1, CXCR4, EGR2, EP300, FOXP1, GAB1, HESX1, HTT, IGF1R, KMT2A, LIN28A, MIR143, MIR146A, MIR150, MIR155, MIR186, MIR200C, MIR21, MIR214, MIR3940, MIR630, MUC4, MYB,
MYC, NOTCH3, P2RX7, POU1F1, PRF1, PROM1, PROP1, RELA, SOCS1, SRCIN1, TP53, ZEB1
